Organism: Homo sapiens
Source: miEAA, GO Annotations indirect mature

microRNAs (946):
hsa-let-7a-5p, hsa-let-7b-5p, hsa-let-7c-3p, hsa-miR-1-3p, hsa-miR-100-5p, hsa-miR-101-3p, hsa-miR-103a-3p, hsa-miR-105-5p, hsa-miR-106a-3p, hsa-miR-106a-5p, hsa-miR-106b-5p, hsa-miR-10a-5p, hsa-miR-10b-5p, hsa-miR-1178-3p, hsa-miR-1180-3p, hsa-miR-1180-5p, hsa-miR-1207-5p, hsa-miR-122-5p, hsa-miR-1225-3p, hsa-miR-1226-3p, hsa-miR-1226-5p, hsa-miR-1227-3p, hsa-miR-1228-3p, hsa-miR-1229-3p, hsa-miR-122b-5p,
hsa-miR-1231, hsa-miR-1233-5p, hsa-miR-1234-3p, hsa-miR-1237-5p, hsa-miR-124-3p, hsa-miR-1245b-3p, hsa-miR-1247-3p, hsa-miR-1249-5p, hsa-miR-1251-3p, hsa-miR-1252-3p, hsa-miR-1252-5p, hsa-miR-1253, hsa-miR-1255b-2-3p, hsa-miR-1257, hsa-miR-125a-5p, hsa-miR-125b-5p, hsa-miR-1260b, hsa-miR-1262, hsa-miR-1266-5p, hsa-miR-1267, hsa-miR-1272, hsa-miR-1273h-5p, hsa-miR-1275, hsa-miR-1276, hsa-miR-1277-5p,
hsa-miR-128-1-5p, hsa-miR-128-2-5p, hsa-miR-128-3p, hsa-miR-1288-3p, hsa-miR-129-5p, hsa-miR-1292-5p, hsa-miR-1296-5p, hsa-miR-1297, hsa-miR-1299, hsa-miR-1301-3p, hsa-miR-1304-3p, hsa-miR-1305, hsa-miR-1306-3p, hsa-miR-130a-3p, hsa-miR-130b-3p, hsa-miR-130b-5p, hsa-miR-132-3p, hsa-miR-1321, hsa-miR-1323, hsa-miR-133a-5p, hsa-miR-1343-3p, hsa-miR-1343-5p, hsa-miR-136-5p, hsa-miR-138-2-3p, hsa-miR-138-5p,
hsa-miR-139-5p, hsa-miR-141-5p, hsa-miR-142-3p, hsa-miR-142-5p, hsa-miR-143-3p, hsa-miR-143-5p, hsa-miR-144-3p, hsa-miR-145-5p, hsa-miR-1468-5p, hsa-miR-146a-5p, hsa-miR-146b-5p, hsa-miR-148a-3p, hsa-miR-148a-5p, hsa-miR-148b-3p, hsa-miR-148b-5p, hsa-miR-149-3p, hsa-miR-149-5p, hsa-miR-150-5p, hsa-miR-151a-5p, hsa-miR-152-3p, hsa-miR-1538, hsa-miR-155-5p, hsa-miR-15a-5p, hsa-miR-15b-5p, hsa-miR-16-1-3p,
hsa-miR-16-2-3p, hsa-miR-16-5p, hsa-miR-17-5p, hsa-miR-181a-5p, hsa-miR-181b-5p, hsa-miR-181c-5p, hsa-miR-181d-5p, hsa-miR-1827, hsa-miR-183-5p, hsa-miR-185-3p, hsa-miR-185-5p, hsa-miR-186-3p, hsa-miR-186-5p, hsa-miR-18a-3p, hsa-miR-18a-5p, hsa-miR-1908-5p, hsa-miR-1909-3p, hsa-miR-190a-3p, hsa-miR-1910-3p, hsa-miR-1910-5p, hsa-miR-1914-3p, hsa-miR-1914-5p, hsa-miR-192-3p, hsa-miR-192-5p, hsa-miR-193b-3p,
hsa-miR-193b-5p, hsa-miR-194-3p, hsa-miR-195-3p, hsa-miR-195-5p, hsa-miR-196a-3p, hsa-miR-196a-5p, hsa-miR-196b-5p, hsa-miR-197-3p, hsa-miR-199a-5p, hsa-miR-200b-3p, hsa-miR-200c-3p, hsa-miR-203a-3p, hsa-miR-205-5p, hsa-miR-2053, hsa-miR-206, hsa-miR-208a-5p, hsa-miR-208b-5p, hsa-miR-20a-5p, hsa-miR-20b-3p, hsa-miR-20b-5p, hsa-miR-21-5p, hsa-miR-210-3p, hsa-miR-2110, hsa-miR-2113, hsa-miR-2116-5p,
hsa-miR-212-3p, hsa-miR-214-5p, hsa-miR-215-5p, hsa-miR-216a-5p, hsa-miR-216b-5p, hsa-miR-219a-1-3p, hsa-miR-219a-2-3p, hsa-miR-219b-3p, hsa-miR-22-3p, hsa-miR-221-3p, hsa-miR-222-3p, hsa-miR-223-5p, hsa-miR-2276-3p, hsa-miR-2278, hsa-miR-2355-5p, hsa-miR-23a-3p, hsa-miR-23a-5p, hsa-miR-23b-3p, hsa-miR-23b-5p, hsa-miR-24-3p, hsa-miR-2467-3p, hsa-miR-2467-5p, hsa-miR-25-3p, hsa-miR-26a-5p, hsa-miR-26b-5p,
hsa-miR-27a-3p, hsa-miR-27b-3p, hsa-miR-27b-5p, hsa-miR-296-3p, hsa-miR-29a-3p, hsa-miR-29b-1-5p, hsa-miR-301a-3p, hsa-miR-301b-3p, hsa-miR-302a-3p, hsa-miR-302b-3p, hsa-miR-302b-5p, hsa-miR-302c-3p, hsa-miR-302c-5p, hsa-miR-302d-3p, hsa-miR-302d-5p, hsa-miR-302e, hsa-miR-302f, hsa-miR-3064-3p, hsa-miR-3065-5p, hsa-miR-30a-3p, hsa-miR-30a-5p, hsa-miR-30b-3p, hsa-miR-30c-1-3p, hsa-miR-30c-2-3p, hsa-miR-30d-3p,
hsa-miR-30d-5p, hsa-miR-30e-3p, hsa-miR-30e-5p, hsa-miR-31-3p, hsa-miR-3116, hsa-miR-3119, hsa-miR-3120-5p, hsa-miR-3121-3p, hsa-miR-3124-3p, hsa-miR-3125, hsa-miR-3127-3p, hsa-miR-3130-5p, hsa-miR-3137, hsa-miR-3138, hsa-miR-3141, hsa-miR-3145-5p, hsa-miR-3148, hsa-miR-3150a-3p, hsa-miR-3151-5p, hsa-miR-3152-3p, hsa-miR-3155a, hsa-miR-3155b, hsa-miR-3160-3p, hsa-miR-3160-5p, hsa-miR-3161,
hsa-miR-3162-3p, hsa-miR-3163, hsa-miR-3168, hsa-miR-3170, hsa-miR-3174, hsa-miR-3175, hsa-miR-3177-5p, hsa-miR-3179, hsa-miR-3185, hsa-miR-3188, hsa-miR-3191-3p, hsa-miR-3192-5p, hsa-miR-3194-3p, hsa-miR-3198, hsa-miR-32-3p, hsa-miR-32-5p, hsa-miR-3202, hsa-miR-320a-3p, hsa-miR-320b, hsa-miR-323a-3p, hsa-miR-324-3p, hsa-miR-324-5p, hsa-miR-326, hsa-miR-328-3p, hsa-miR-328-5p,
hsa-miR-329-3p, hsa-miR-330-5p, hsa-miR-331-3p, hsa-miR-335-3p, hsa-miR-335-5p, hsa-miR-338-5p, hsa-miR-339-5p, hsa-miR-33a-3p, hsa-miR-33a-5p, hsa-miR-340-3p, hsa-miR-340-5p, hsa-miR-342-3p, hsa-miR-34a-5p, hsa-miR-34c-3p, hsa-miR-34c-5p, hsa-miR-3529-3p, hsa-miR-3529-5p, hsa-miR-3606-3p, hsa-miR-3609, hsa-miR-361-3p, hsa-miR-361-5p, hsa-miR-3611, hsa-miR-3612, hsa-miR-3613-3p, hsa-miR-3615,
hsa-miR-3616-3p, hsa-miR-362-3p, hsa-miR-3622a-3p, hsa-miR-3622b-3p, hsa-miR-363-3p, hsa-miR-3646, hsa-miR-3648, hsa-miR-3650, hsa-miR-3658, hsa-miR-365a-3p, hsa-miR-365b-3p, hsa-miR-3662, hsa-miR-3663-3p, hsa-miR-3663-5p, hsa-miR-3664-3p, hsa-miR-3666, hsa-miR-3667-3p, hsa-miR-367-3p, hsa-miR-367-5p, hsa-miR-3671, hsa-miR-3674, hsa-miR-3678-3p, hsa-miR-3679-3p, hsa-miR-3681-5p, hsa-miR-3686,
hsa-miR-3689a-3p, hsa-miR-3689b-3p, hsa-miR-3689c, hsa-miR-3689d, hsa-miR-369-3p, hsa-miR-3692-3p, hsa-miR-370-5p, hsa-miR-3713, hsa-miR-3714, hsa-miR-371a-5p, hsa-miR-371b-5p, hsa-miR-372-3p, hsa-miR-372-5p, hsa-miR-373-3p, hsa-miR-373-5p, hsa-miR-374a-5p, hsa-miR-374b-5p, hsa-miR-376b-5p, hsa-miR-376c-3p, hsa-miR-376c-5p, hsa-miR-377-5p, hsa-miR-378a-3p, hsa-miR-378a-5p, hsa-miR-379-5p, hsa-miR-381-3p,
hsa-miR-383-3p, hsa-miR-384, hsa-miR-3910, hsa-miR-3916, hsa-miR-3917, hsa-miR-3919, hsa-miR-3924, hsa-miR-3925-3p, hsa-miR-3927-3p, hsa-miR-3929, hsa-miR-3941, hsa-miR-3942-3p, hsa-miR-3944-5p, hsa-miR-3973, hsa-miR-3975, hsa-miR-3976, hsa-miR-3978, hsa-miR-409-3p, hsa-miR-409-5p, hsa-miR-410-3p, hsa-miR-411-5p, hsa-miR-412-3p, hsa-miR-421, hsa-miR-423-3p, hsa-miR-424-5p,
hsa-miR-425-3p, hsa-miR-4252, hsa-miR-4255, hsa-miR-4257, hsa-miR-4259, hsa-miR-4262, hsa-miR-4267, hsa-miR-4268, hsa-miR-4270, hsa-miR-4271, hsa-miR-4272, hsa-miR-4275, hsa-miR-4276, hsa-miR-4280, hsa-miR-4283, hsa-miR-4284, hsa-miR-4286, hsa-miR-429, hsa-miR-4295, hsa-miR-4306, hsa-miR-4307, hsa-miR-4309, hsa-miR-432-5p, hsa-miR-4421, hsa-miR-4423-5p,
hsa-miR-4424, hsa-miR-4426, hsa-miR-4428, hsa-miR-4433a-3p, hsa-miR-4433a-5p, hsa-miR-4433b-5p, hsa-miR-4436b-3p, hsa-miR-4436b-5p, hsa-miR-4441, hsa-miR-4447, hsa-miR-4451, hsa-miR-4465, hsa-miR-4468, hsa-miR-4472, hsa-miR-4476, hsa-miR-4477a, hsa-miR-4477b, hsa-miR-4478, hsa-miR-448, hsa-miR-4481, hsa-miR-4482-3p, hsa-miR-4482-5p, hsa-miR-4487, hsa-miR-4488, hsa-miR-4489,
hsa-miR-4495, hsa-miR-4496, hsa-miR-449a, hsa-miR-449b-3p, hsa-miR-449b-5p, hsa-miR-4501, hsa-miR-4505, hsa-miR-450a-2-3p, hsa-miR-450b-5p, hsa-miR-4510, hsa-miR-4517, hsa-miR-4518, hsa-miR-4520-3p, hsa-miR-4524a-3p, hsa-miR-4524a-5p, hsa-miR-4524b-3p, hsa-miR-4524b-5p, hsa-miR-4525, hsa-miR-4533, hsa-miR-4534, hsa-miR-4537, hsa-miR-454-3p, hsa-miR-455-3p, hsa-miR-455-5p, hsa-miR-4632-5p,
hsa-miR-4633-5p, hsa-miR-4635, hsa-miR-4639-3p, hsa-miR-4640-5p, hsa-miR-4644, hsa-miR-4647, hsa-miR-4649-3p, hsa-miR-4650-3p, hsa-miR-4650-5p, hsa-miR-4651, hsa-miR-4652-3p, hsa-miR-4653-3p, hsa-miR-466, hsa-miR-4662b, hsa-miR-4665-5p, hsa-miR-4668-5p, hsa-miR-4672, hsa-miR-4680-3p, hsa-miR-4682, hsa-miR-4684-5p, hsa-miR-4685-5p, hsa-miR-4691-5p, hsa-miR-4693-3p, hsa-miR-4694-5p, hsa-miR-4695-3p,
hsa-miR-4695-5p, hsa-miR-4697-5p, hsa-miR-4698, hsa-miR-4701-3p, hsa-miR-4706, hsa-miR-4707-5p, hsa-miR-4708-3p, hsa-miR-4708-5p, hsa-miR-4709-5p, hsa-miR-4712-3p, hsa-miR-4712-5p, hsa-miR-4715-3p, hsa-miR-4716-5p, hsa-miR-4719, hsa-miR-4721, hsa-miR-4722-5p, hsa-miR-4723-5p, hsa-miR-4724-5p, hsa-miR-4725-3p, hsa-miR-4726-5p, hsa-miR-4728-3p, hsa-miR-4728-5p, hsa-miR-4729, hsa-miR-4731-5p, hsa-miR-4735-5p,
hsa-miR-4739, hsa-miR-4742-3p, hsa-miR-4743-3p, hsa-miR-4743-5p, hsa-miR-4745-3p, hsa-miR-4745-5p, hsa-miR-4747-5p, hsa-miR-4749-5p, hsa-miR-4753-3p, hsa-miR-4756-3p, hsa-miR-4756-5p, hsa-miR-4763-3p, hsa-miR-4768-3p, hsa-miR-4768-5p, hsa-miR-4769-3p, hsa-miR-4770, hsa-miR-4772-3p, hsa-miR-4773, hsa-miR-4775, hsa-miR-4776-3p, hsa-miR-4778-5p, hsa-miR-4779, hsa-miR-4781-3p, hsa-miR-4789-3p, hsa-miR-4789-5p,
hsa-miR-4793-3p, hsa-miR-4793-5p, hsa-miR-4794, hsa-miR-4795-3p, hsa-miR-4796-3p, hsa-miR-4797-3p, hsa-miR-4797-5p, hsa-miR-484, hsa-miR-485-5p, hsa-miR-486-3p, hsa-miR-490-3p, hsa-miR-491-5p, hsa-miR-495-3p, hsa-miR-496, hsa-miR-497-3p, hsa-miR-497-5p, hsa-miR-498-5p, hsa-miR-4999-3p, hsa-miR-5001-3p, hsa-miR-5002-3p, hsa-miR-5002-5p, hsa-miR-5003-5p, hsa-miR-500a-3p, hsa-miR-501-5p, hsa-miR-5010-5p,
hsa-miR-5011-5p, hsa-miR-503-5p, hsa-miR-505-3p, hsa-miR-506-3p, hsa-miR-508-5p, hsa-miR-5089-3p, hsa-miR-5089-5p, hsa-miR-510-5p, hsa-miR-5100, hsa-miR-512-3p, hsa-miR-512-5p, hsa-miR-513a-3p, hsa-miR-513a-5p, hsa-miR-513c-3p, hsa-miR-515-5p, hsa-miR-516a-5p, hsa-miR-5186, hsa-miR-518a-5p, hsa-miR-5191, hsa-miR-5192, hsa-miR-5194, hsa-miR-5195-5p, hsa-miR-5196-3p, hsa-miR-5196-5p, hsa-miR-5197-3p,
hsa-miR-519a-3p, hsa-miR-519b-3p, hsa-miR-519c-3p, hsa-miR-519d-3p, hsa-miR-519e-5p, hsa-miR-520a-3p, hsa-miR-520b-3p, hsa-miR-520c-3p, hsa-miR-520d-3p, hsa-miR-520d-5p, hsa-miR-520e-3p, hsa-miR-520g-3p, hsa-miR-520h, hsa-miR-524-5p, hsa-miR-526b-3p, hsa-miR-527, hsa-miR-532-5p, hsa-miR-539-5p, hsa-miR-544b, hsa-miR-545-3p, hsa-miR-548a-3p, hsa-miR-548a-5p, hsa-miR-548aa, hsa-miR-548ab, hsa-miR-548ac,
hsa-miR-548ad-5p, hsa-miR-548ae-3p, hsa-miR-548ae-5p, hsa-miR-548ah-3p, hsa-miR-548ah-5p, hsa-miR-548aj-3p, hsa-miR-548ak, hsa-miR-548am-3p, hsa-miR-548am-5p, hsa-miR-548ap-3p, hsa-miR-548ap-5p, hsa-miR-548aq-3p, hsa-miR-548aq-5p, hsa-miR-548ar-3p, hsa-miR-548ar-5p, hsa-miR-548as-3p, hsa-miR-548as-5p, hsa-miR-548at-3p, hsa-miR-548at-5p, hsa-miR-548au-3p, hsa-miR-548au-5p, hsa-miR-548av-3p, hsa-miR-548av-5p, hsa-miR-548aw, hsa-miR-548ay-3p,
hsa-miR-548ay-5p, hsa-miR-548az-3p, hsa-miR-548b-5p, hsa-miR-548bb-3p, hsa-miR-548bb-5p, hsa-miR-548c-3p, hsa-miR-548c-5p, hsa-miR-548d-3p, hsa-miR-548d-5p, hsa-miR-548e-3p, hsa-miR-548e-5p, hsa-miR-548f-3p, hsa-miR-548g-3p, hsa-miR-548h-3p, hsa-miR-548h-5p, hsa-miR-548i, hsa-miR-548j-3p, hsa-miR-548j-5p, hsa-miR-548k, hsa-miR-548l, hsa-miR-548n, hsa-miR-548o-3p, hsa-miR-548o-5p, hsa-miR-548p, hsa-miR-548t-3p,
hsa-miR-548w, hsa-miR-548x-3p, hsa-miR-548y, hsa-miR-548z, hsa-miR-550b-2-5p, hsa-miR-552-5p, hsa-miR-556-5p, hsa-miR-5571-5p, hsa-miR-5579-5p, hsa-miR-558, hsa-miR-5581-3p, hsa-miR-5582-3p, hsa-miR-5583-3p, hsa-miR-5584-3p, hsa-miR-5586-3p, hsa-miR-5587-3p, hsa-miR-5587-5p, hsa-miR-5588-3p, hsa-miR-5589-3p, hsa-miR-5589-5p, hsa-miR-559, hsa-miR-5590-3p, hsa-miR-5591-3p, hsa-miR-561-3p, hsa-miR-5680,
hsa-miR-5681a, hsa-miR-5683, hsa-miR-5684, hsa-miR-5688, hsa-miR-5689, hsa-miR-5690, hsa-miR-5692a, hsa-miR-5692b, hsa-miR-5692c, hsa-miR-5693, hsa-miR-5696, hsa-miR-5697, hsa-miR-5698, hsa-miR-5699-3p, hsa-miR-570-3p, hsa-miR-5700, hsa-miR-571, hsa-miR-574-5p, hsa-miR-5787, hsa-miR-579-3p, hsa-miR-580-3p, hsa-miR-584-5p, hsa-miR-587, hsa-miR-590-3p, hsa-miR-593-3p,
hsa-miR-595, hsa-miR-597-5p, hsa-miR-598-3p, hsa-miR-599, hsa-miR-603, hsa-miR-605-3p, hsa-miR-607, hsa-miR-6071, hsa-miR-6072, hsa-miR-6073, hsa-miR-6074, hsa-miR-6079, hsa-miR-608, hsa-miR-6083, hsa-miR-6086, hsa-miR-6088, hsa-miR-6090, hsa-miR-6124, hsa-miR-6127, hsa-miR-6128, hsa-miR-6129, hsa-miR-613, hsa-miR-6130, hsa-miR-6131, hsa-miR-6132,
hsa-miR-6133, hsa-miR-6134, hsa-miR-615-3p, hsa-miR-616-5p, hsa-miR-619-3p, hsa-miR-625-3p, hsa-miR-625-5p, hsa-miR-627-3p, hsa-miR-627-5p, hsa-miR-629-3p, hsa-miR-637, hsa-miR-646, hsa-miR-6499-3p, hsa-miR-650, hsa-miR-6501-5p, hsa-miR-6504-3p, hsa-miR-6505-5p, hsa-miR-6506-5p, hsa-miR-6507-3p, hsa-miR-6507-5p, hsa-miR-6508-3p, hsa-miR-6509-3p, hsa-miR-6509-5p, hsa-miR-651-3p, hsa-miR-6511a-3p,
hsa-miR-6511a-5p, hsa-miR-6511b-3p, hsa-miR-6511b-5p, hsa-miR-6512-3p, hsa-miR-6514-3p, hsa-miR-6514-5p, hsa-miR-6516-5p, hsa-miR-652-3p, hsa-miR-656-5p, hsa-miR-660-5p, hsa-miR-661, hsa-miR-663a, hsa-miR-664a-3p, hsa-miR-664a-5p, hsa-miR-664b-3p, hsa-miR-665, hsa-miR-668-3p, hsa-miR-671-3p, hsa-miR-6715a-3p, hsa-miR-6716-3p, hsa-miR-6720-5p, hsa-miR-6721-5p, hsa-miR-6722-3p, hsa-miR-6722-5p, hsa-miR-6728-3p,
hsa-miR-6729-3p, hsa-miR-6731-5p, hsa-miR-6732-3p, hsa-miR-6732-5p, hsa-miR-6733-3p, hsa-miR-6734-3p, hsa-miR-6735-3p, hsa-miR-6735-5p, hsa-miR-6736-3p, hsa-miR-6736-5p, hsa-miR-6738-5p, hsa-miR-6742-3p, hsa-miR-6742-5p, hsa-miR-6746-5p, hsa-miR-6749-3p, hsa-miR-6750-5p, hsa-miR-6751-5p, hsa-miR-6752-5p, hsa-miR-6753-5p, hsa-miR-6754-5p, hsa-miR-6756-3p, hsa-miR-6756-5p, hsa-miR-676-5p, hsa-miR-6760-5p, hsa-miR-6761-5p,
hsa-miR-6762-5p, hsa-miR-6763-3p, hsa-miR-6763-5p, hsa-miR-6765-3p, hsa-miR-6766-5p, hsa-miR-6771-3p, hsa-miR-6771-5p, hsa-miR-6776-5p, hsa-miR-6777-5p, hsa-miR-6778-3p, hsa-miR-6778-5p, hsa-miR-6779-5p, hsa-miR-6780a-3p, hsa-miR-6780a-5p, hsa-miR-6780b-5p, hsa-miR-6782-5p, hsa-miR-6783-3p, hsa-miR-6783-5p, hsa-miR-6785-5p, hsa-miR-6787-3p, hsa-miR-6787-5p, hsa-miR-6788-3p, hsa-miR-6788-5p, hsa-miR-6791-3p, hsa-miR-6792-3p,
hsa-miR-6794-3p, hsa-miR-6795-5p, hsa-miR-6796-3p, hsa-miR-6797-5p, hsa-miR-6799-5p, hsa-miR-6801-3p, hsa-miR-6801-5p, hsa-miR-6803-5p, hsa-miR-6804-5p, hsa-miR-6805-5p, hsa-miR-6807-5p, hsa-miR-6808-5p, hsa-miR-6809-5p, hsa-miR-6810-3p, hsa-miR-6810-5p, hsa-miR-6811-3p, hsa-miR-6811-5p, hsa-miR-6812-3p, hsa-miR-6813-3p, hsa-miR-6815-5p, hsa-miR-6817-3p, hsa-miR-6817-5p, hsa-miR-6818-3p, hsa-miR-6822-5p, hsa-miR-6825-5p,
hsa-miR-6826-3p, hsa-miR-6827-3p, hsa-miR-6827-5p, hsa-miR-6828-3p, hsa-miR-6829-3p, hsa-miR-6831-5p, hsa-miR-6832-3p, hsa-miR-6832-5p, hsa-miR-6833-3p, hsa-miR-6834-3p, hsa-miR-6835-5p, hsa-miR-6836-3p, hsa-miR-6836-5p, hsa-miR-6837-5p, hsa-miR-6838-3p, hsa-miR-6838-5p, hsa-miR-6842-5p, hsa-miR-6843-3p, hsa-miR-6845-3p, hsa-miR-6845-5p, hsa-miR-6846-5p, hsa-miR-6848-3p, hsa-miR-6848-5p, hsa-miR-6849-3p, hsa-miR-6849-5p,
hsa-miR-6851-5p, hsa-miR-6852-5p, hsa-miR-6855-5p, hsa-miR-6857-5p, hsa-miR-6859-5p, hsa-miR-6865-5p, hsa-miR-6866-5p, hsa-miR-6867-5p, hsa-miR-6868-3p, hsa-miR-6870-3p, hsa-miR-6870-5p, hsa-miR-6872-3p, hsa-miR-6873-3p, hsa-miR-6874-3p, hsa-miR-6876-5p, hsa-miR-6877-5p, hsa-miR-6878-5p, hsa-miR-6879-5p, hsa-miR-6880-5p, hsa-miR-6881-3p, hsa-miR-6883-5p, hsa-miR-6884-5p, hsa-miR-6885-5p, hsa-miR-6887-5p, hsa-miR-6889-5p,
hsa-miR-6890-3p, hsa-miR-6890-5p, hsa-miR-6891-3p, hsa-miR-6893-5p, hsa-miR-6894-5p, hsa-miR-6895-3p, hsa-miR-7-1-3p, hsa-miR-7-2-3p, hsa-miR-7106-5p, hsa-miR-7107-5p, hsa-miR-7109-5p, hsa-miR-7110-3p, hsa-miR-7110-5p, hsa-miR-7111-3p, hsa-miR-7111-5p, hsa-miR-7113-5p, hsa-miR-7114-3p, hsa-miR-7154-3p, hsa-miR-7159-3p, hsa-miR-7160-3p, hsa-miR-7160-5p, hsa-miR-7162-3p, hsa-miR-744-3p, hsa-miR-744-5p, hsa-miR-758-3p,
hsa-miR-765, hsa-miR-766-3p, hsa-miR-766-5p, hsa-miR-770-5p, hsa-miR-7703, hsa-miR-7843-5p, hsa-miR-7847-3p, hsa-miR-7851-3p, hsa-miR-7853-5p, hsa-miR-7856-5p, hsa-miR-7977, hsa-miR-7978, hsa-miR-802, hsa-miR-8054, hsa-miR-8055, hsa-miR-8066, hsa-miR-8075, hsa-miR-8081, hsa-miR-8082, hsa-miR-8084, hsa-miR-8085, hsa-miR-8088, hsa-miR-8485, hsa-miR-875-3p, hsa-miR-877-3p,
hsa-miR-877-5p, hsa-miR-889-3p, hsa-miR-891b, hsa-miR-892a, hsa-miR-892c-5p, hsa-miR-92a-2-5p, hsa-miR-92a-3p, hsa-miR-92b-3p, hsa-miR-92b-5p, hsa-miR-93-3p, hsa-miR-93-5p, hsa-miR-935, hsa-miR-937-5p, hsa-miR-939-3p, hsa-miR-939-5p, hsa-miR-940, hsa-miR-941, hsa-miR-944, hsa-miR-9500, hsa-miR-99a-3p, hsa-miR-99b-3p

microRNA set: protein folding chaperone (GO:0044183)
